biliary tract benign neoplasm
Xenopus laevis, Alliance of Genome Resources disease annotations

A hepatobiliary benign neoplasm located in the biliary tract.

Identifier: DOID:0050625
Synonyms: biliary tract neoplasms; extrahepatic bile duct neoplasm; neoplasm of extrahepatic bile ducts; tumor of the extrahepatic bile duct
Parent terms: is a hepatobiliary benign neoplasm; is a biliary tract disease
Child terms with annotated genes: common bile duct neoplasm (10); Bile Duct Neoplasms (160)
Evidence codes: IEA electronic annotation

Associated genes (29):
- il6.L (interleukin 6 L homeolog): marker via orthology, IEA based on IL6 (Hsa)
- muc5ac.S (mucin 5AC, oligomeric mucus/gel-forming S homeolog): marker via orthology, IEA based on MUC5AC (Hsa)
- alb.S (albumin S homeolog): implicated via orthology, IEA based on ALB (Hsa)
- mdm2.S (MDM2 proto-oncogene S homeolog): marker via orthology, IEA based on MDM2 (Hsa)
- faslg.L (Fas ligand L homeolog): marker via orthology, IEA based on FASLG (Hsa)
- ncam1.L (neural cell adhesion molecule 1 L homeolog): implicated via orthology, IEA based on NCAM1 (Hsa) | marker via orthology, IEA based on NCAM1 (Hsa)
- mgmt.S (O-6-methylguanine-DNA methyltransferase S homeolog): marker via orthology, IEA based on MGMT (Hsa)
- ctps1.S (CTP synthase 1 S homeolog): marker via orthology, IEA based on CTPS1 (Hsa)
- il6.S (interleukin 6 S homeolog): marker via orthology, IEA based on IL6 (Hsa)
- met.L (MET proto-oncogene, receptor tyrosine kinase L homeolog): marker via orthology, IEA based on MET (Hsa)
- ctps1.L (CTP synthase 1 L homeolog): marker via orthology, IEA based on CTPS1 (Hsa)
- muc5ac.L (mucin 5AC, oligomeric mucus/gel-forming L homeolog): marker via orthology, IEA based on MUC5AC (Hsa)
- ncam1.S (neural cell adhesion molecule 1 S homeolog): implicated via orthology, IEA based on NCAM1 (Hsa) | marker via orthology, IEA based on NCAM1 (Hsa)
- hgf.S (hepatocyte growth factor S homeolog): marker via orthology, IEA based on HGF (Hsa)
- muc4.L (mucin 4, cell surface associated L homeolog): marker via orthology, IEA based on MUC4 (Hsa)
- muc4.S (mucin 4, cell surface associated S homeolog): marker via orthology, IEA based on MUC4 (Hsa)
- met.S (MET proto-oncogene, receptor tyrosine kinase S homeolog): marker via orthology, IEA based on MET (Hsa)
- fscn1.S (fascin actin-bundling protein 1 S homeolog): marker via orthology, IEA based on FSCN1 (Hsa)
- mtap.L (methylthioadenosine phosphorylase L homeolog): implicated via orthology, IEA based on MTAP (Hsa)
- faslg.S (Fas ligand S homeolog): marker via orthology, IEA based on FASLG (Hsa)
- runx3.S (RUNX family transcription factor 3 S homeolog): implicated via orthology, IEA based on RUNX3 (Hsa)
- mgmt.L (O-6-methylguanine-DNA methyltransferase L homeolog): marker via orthology, IEA based on MGMT (Hsa)
- hgf.L (hepatocyte growth factor L homeolog): marker via orthology, IEA based on HGF (Hsa)
- mki67.L (marker of proliferation Ki-67 L homeolog): marker via orthology, IEA based on MKI67 (Hsa)
- fscn1.L (fascin actin-bundling protein 1 L homeolog): marker via orthology, IEA based on FSCN1 (Hsa)
- runx3.L (RUNX family transcription factor 3 L homeolog): implicated via orthology, IEA based on RUNX3 (Hsa)
- mdm2.L (MDM2 proto-oncogene L homeolog): marker via orthology, IEA based on MDM2 (Hsa)
- alb.L (albumin L homeolog): implicated via orthology, IEA based on ALB (Hsa)
- mki67.S (marker of proliferation Ki-67 S homeolog): marker via orthology, IEA based on MKI67 (Hsa)

Further genes annotated to more specific terms (133):
ptgs2.S, mthfr.L, socs3l.L, prex2.L, adrb2.L, kmt2c.S, abcc2.L, prss2.L, gstm1.S, wnt9a.L, prss56.L, rassf8.L, prss56.S, nos2.S, fut1.L, anxa2.L, wdhd1.L, atg101.S, fgf2.S, hsp90ab1.S, mmp9.2.L, tymp.L, smad4.L, il4r.S, alox5.L,
cycs.L, mmp9.2.S, rnf43.L, ins.L, fgf2.L, apob.S, slc4a4.L, apoa1.S, runx1.L, tjp1.S, thbs1.L, gnas.S, runx1.S, ppp3ca.S, fut2.L, osbp2.L, pir.L, ppia.S, sox2.L, idh1.S, ttr.L, tgfb1.S, cycs.S, socs3.S, apoe.L,
atg101.L, slc60a1.L, rnf43.S, alox5.S, anxa2.S, panx2.S, bap1.L, fut2.S, pbrm1.L, arid1a.S, tgfb1.L, braf.S, smad4.S, pten.S, thbs1.S, apoa1.L, notch1.L, ppia.L, smad10.L, gata6.L, fas.S, apc.S, il1r2.L, ins.S, xpo1.S,
idh2.S, krasl.S, hsp90ab1.L, pawr.L, idh2.L, wnt9a.S, mthfr.S, lrp1b.L, ppp3ca.L, muc2.L, adrb2.S, kit.L, fut1.S, slc60a1.S, slc7a5.L, braf.L, tep1.L, notch1.S, slc7a5.S, gnas.L, socs3l.S, rassf8.S, apoe.S, sox2.S, prex2.S,
il4r.L, apob.L, pten.L, gata6.S, pawr.S, ogg1.L, hsp90aa1.L, muc6.L, gstp1.L, rac1.L, kmt2c.L, mmp9.S, ezh2.L, kit.S, arid1a.L, lrp1b.S, bap1.S, osbp2.S, panx2.L, ttr.S, krasl.L, hdac6.L, becn1.L, mmp2.S, socs3.L,
smad10.S, ezh2.S, idh1.L, xpo1.L, apc.L, ptgs2.L, slc4a4.S, nos2.L
